Phenotype: Osteochondrosis
Species: Homo sapiens
Database: Human Phenotype Ontology gene annotations
Description: Abnormal growth ossification centers in children. Initially a degeneration/ necrosis followed by regeneration or recalcification.
Identifier: HP:0040188
Parent terms: is a Abnormal joint morphology; is a Juvenile aseptic necrosis
Child terms with annotated genes: Osteochondritis dissecans (6)

Genes with this phenotype in their diseases (5):
- ACTB (actin beta): Baraitser-Winter cerebrofrontofacial syndrome (ORPHA:2995, very frequent)
- ACTG1 (actin gamma 1): Baraitser-Winter cerebrofrontofacial syndrome (ORPHA:2995, very frequent)
- FGFR1 (fibroblast growth factor receptor 1): Encephalocraniocutaneous lipomatosis (ORPHA:2396, occasional)
- KRAS (KRas proto-oncogene, GTPase): Encephalocraniocutaneous lipomatosis (ORPHA:2396, occasional)
- DYRK1A (dual specificity tyrosine phosphorylation regulated kinase 1A): DYRK1A-related intellectual disability syndrome due to 21q22.13q22.2 microdeletion (ORPHA:268261, very rare)

Further genes annotated to more specific terms (6):
- LMX1B (LIM homeobox transcription factor 1 beta)
- MMP13 (matrix metallopeptidase 13)
- COL9A2 (collagen type IX alpha 2 chain)
- ACAN (aggrecan)
- SMAD3 (SMAD family member 3)
- ORC1 (origin recognition complex subunit 1)
